Organism: Danio rerio
Source: Alliance of Genome Resources disease annotations
Evidence codes: IEA electronic annotation

Associated genes (1):
- rpl10 (ribosomal protein L10): implicated via orthology, IEA based on RPL10 (Hsa)

Disease: syndromic X-linked mental retardation 35
A syndromic X-linked intellectual disability that has material basis in mutation in the RPL10 gene on chromosome Xq28.
Identifier: DOID:0080241
Synonyms: INTELLECTUAL DEVELOPMENTAL DISORDER, X-LINKED, SYNDROMIC 35; INTELLECTUAL DISABILITY, X-LINKED, SYNDROMIC, 35; MRXS35; syndromic X-linked intellectual developmental disorder 35; syndromic X-linked intellectual disability 35
Parent terms: is a syndromic X-linked intellectual disability; is a X-linked recessive disease
